Organism: Homo sapiens
Source: Orphanet rare diseases and associated genes

Associated genes (2):
- MCCC1 (methylcrotonyl-CoA carboxylase subunit 1): disease-causing germline mutation(s), PMID:22642865 PMID:22264772
- MCCC2 (methylcrotonyl-CoA carboxylase subunit 2): disease-causing germline mutation(s), PMID:22642865 PMID:22264772

Disease: 3-methylcrotonyl-CoA carboxylase deficiency
A rare inherited disorder of leucine metabolism characterized by a highly variable clinical picture ranging from metabolic crisis in infancy to asymptomatic adults.
Identifier: ORPHA:6
Parent terms: is a Classic organic aciduria
